Macrophage-stimulating protein receptor (RON)
Therapeutic Target Database, clinical trial target

Gene: MST1R
Synonyms: p185Ron; Proteintyrosine kinase 8; Macrophagestimulating protein receptor beta chain; Macrophagestimulating protein receptor; MST1R; MSP receptor; CDw136; CD136
Class: Kinase
EC number: EC 2.7.10.1
Function: Receptor tyrosine kinase that transduces signals from the extracellular matrix into the cytoplasm by binding to MST1 ligand. Regulates many physiological processes including cell survival, migration and differentiation. Ligand binding at the cell surface induces autophosphorylation of RON on its intracellular domain that provides docking sites for downstream signaling molecules. Following activation by ligand, interacts with the PI3-kinase subunit PIK3R1, PLCG1 or the adapter GAB1. Recruitment of these downstream effectors by RON leads to the activation of several signaling cascades including the RAS-ERK, PI3 kinase-AKT, or PLCgamma-PKC. RON signaling activates the wound healing response by promoting epithelial cell migration, proliferation as well as survival at the wound site. Plays also a role in the innate immune response by regulating the migration and phagocytic activity of macrophages. Alternatively, RON can also promote signals such as cell migration and proliferation in response to growth factors other than MST1 ligand.

Drugs by highest clinical status
Phase 1/2: MK-2461 (inhibitor)
Investigative: Anti-RON receptor mabs; ABC-7
